Organism: Xenopus laevis
Source: Gene Ontology annotations
Aspect: biological process
Evidence codes: ISS sequence or structural similarity

Genes annotated directly (1):
- metrnl.L (meteorin, glial cell differentiation regulator-like L homeolog): acts upstream of or within, ISS

GO term: response to muscle activity
Any process that results in a change in state or activity of a cell or an organism (in terms of movement, secretion, enzyme production, gene expression, etc.) as a result of a muscle activity stimulus.
Identifier: GO:0014850
Parent terms: is a response to activity
